Organism: Xenopus tropicalis
Source: Gene Ontology annotations
Aspect: molecular function
Evidence codes: IBA biological aspect of ancestor

Genes annotated directly (1):
- lipt1: enables, IBA

GO term: lipoyltransferase activity
Catalysis of the reaction: (R)-lipoyl-5'-AMP + L-lysyl-[lipoyl-carrier protein] = (R)-N6-lipoyl-L-lysyl-[lipoyl-carrier protein] + AMP + 2 H+.
Identifier: GO:0017118
Parent terms: is a acyltransferase activity, transferring groups other than amino-acyl groups
